CCDC51 (Homo sapiens): relations recorded in MSigDB transcription factor motif sets

CCDC51 has its expression controlled by ETS2; HNF4A; SP1.